Gene set: GOBP_REGULATION_OF_RECEPTOR_LOCALIZATION_TO_SYNAPSE
Species: Mus musculus
Database: MSigDB 2026.2.Mm, GO biological process
Description: regulation of receptor localization to synapse
Exact source: GO:1902683

Members (44):
- Kif2c (kinesin family member 2C)
- Rapgef4 (Rap guanine nucleotide exchange factor (GEF) 4)
- Zdhhc2 (zinc finger, DHHC domain containing 2)
- Camk2a (calcium/calmodulin-dependent protein kinase II alpha)
- Traf6 (TNF receptor-associated factor 6)
- Vps26b (VPS26 retromer complex component B)
- Map2k1 (mitogen-activated protein kinase kinase 1)
- Tyrobp (TYRO protein tyrosine kinase binding protein)
- Magi2 (membrane associated guanylate kinase, WW and PDZ domain containing 2)
- Stx7 (syntaxin 7)
- Dbn1 (drebrin 1)
- Gripap1 (GRIP1 associated protein 1)
- Exoc4 (exocyst complex component 4)
- Rdx (radixin)
- Gsk3b (glycogen synthase kinase 3 beta)
- Ghsr (growth hormone secretagogue receptor)
- Arhgap44 (Rho GTPase activating protein 44)
- Neto1 (neuropilin (NRP) and tolloid (TLL)-like 1)
- Epb41l1 (erythrocyte membrane protein band 4.1 like 1)
- Gpc4 (glypican 4)
- Prkcz (protein kinase C, zeta)
- Kalrn (kalirin, RhoGEF kinase)
- Gabarap (gamma-aminobutyric acid receptor associated protein)
- Gpc6 (glypican 6)
- Itgb1 (integrin beta 1 (fibronectin receptor beta))
- Adam10 (a disintegrin and metallopeptidase domain 10)
- Zdhhc3 (zinc finger, DHHC domain containing 3)
- Tnik (TRAF2 and NCK interacting kinase)
- Itgb3 (integrin beta 3)
- Epb41l3 (erythrocyte membrane protein band 4.1 like 3)
- Iqsec2 (IQ motif and Sec7 domain 2)
- Cacna2d2 (calcium channel, voltage-dependent, alpha 2/delta subunit 2)
- Cnih2 (cornichon family AMPA receptor auxiliary protein 2)
- Nbea (neurobeachin)
- Hras (Hras proto-oncogene, GTPase)
- Rap1a (Rap1a member of RAS oncogene family)
- Tmem108 (transmembrane protein 108)
- Cplx1 (complexin 1)
- Nptn (neuroplastin)
- Neto2 (neuropilin (NRP) and tolloid (TLL)-like 2)
- Mmp9 (matrix metallopeptidase 9)
- Olfm1 (olfactomedin 1)
- Dag1 (dystroglycan 1)
- Ogt (O-linked N-acetylglucosamine (GlcNAc) transferase (UDP-N-acetylglucosamine:polypeptide-N-acetylglucosaminyl transferase))
